TSSK2 (Homo sapiens): relations recorded in curated interaction databases

TSSK2 interacts with APOA1 (IntAct/BioGRID) [PMID 32707033]; APP (BioGRID) [PMID 21832049]; CACYBP (IntAct/BioGRID) [PMID 32707033]; FAM229B (IntAct/BioGRID) [PMID 32296183]; FKBP4 (IntAct/BioGRID) [PMID 32707033]; FKBP5 (IntAct/BioGRID) [PMID 32707033]; HSP90AA1 (IntAct/BioGRID) [PMID 22939624, 32707033]; HSP90AB1 (IntAct/BioGRID) [PMID 22939624, 32707033]; HSP90AB4P (IntAct/BioGRID) [PMID 32707033]; LZTS2 (IntAct/BioGRID) [PMID 32296183]; ORM1 (IntAct/BioGRID) [PMID 32707033]; PKM (IntAct) [PMID 24606918]; PPP5C (IntAct/BioGRID) [PMID 32707033]; PTGES3 (IntAct/BioGRID) [PMID 32707033]; PTPRD (IntAct/BioGRID) [PMID 22305495]; SERPINA1 (IntAct/BioGRID) [PMID 32707033]; SFN (IntAct) [PMID 36931259]; SIPA1L1 (BioGRID) [PMID 22939629]; SKIC2 (IntAct/BioGRID) [PMID 21988832]; SRRT (BioGRID) [PMID 22939629]; STIP1 (IntAct/BioGRID) [PMID 32707033]; TF (IntAct/BioGRID) [PMID 32707033]; TFG (HPRD) [PMID 11591653]; TSEN15 (IntAct/BioGRID) [PMID 32296183]; TSKS (IntAct/BioGRID/HPRD) [PMID 15044604, 32296183].
TSSK2 interacts with TTR (IntAct/BioGRID) [PMID 32707033]; YWHAE (IntAct) [PMID 36931259]; ZC3H15 (BioGRID) [PMID 22939629].